Relations of Homo sapiens GLS2 in curated interaction databases, through Pathway Commons

GLS2 interacts with CASK (HPRD) [PMID 16637659]; CUL4A (BioGRID) [PMID 32235678]; DLG1 (HPRD) [PMID 16637659]; DLG2 (HPRD) [PMID 16637659]; DLG3 (HPRD) [PMID 16637659]; DLG4 (HPRD) [PMID 16637659]; GLS (BioGRID) [PMID 33961781]; GRB2 (BioGRID) [PMID 33961781]; GRHPR (BioGRID) [PMID 21988832]; HIP1 (IntAct/BioGRID) [PMID 32296183, 33961781]; HIP1R (BioGRID) [PMID 33961781]; MYCN (BioGRID) [PMID 26528759]; PAG1 (HPRD) [PMID 11163757]; PATJ (HPRD) [PMID 16637659]; RALA (BioGRID) [PMID 11167825]; RGS3 (HPRD) [PMID 16637659]; SET (BioGRID) [PMID 27626385]; SLC26A4-AS1 (BioGRID) [PMID 32939012]; SNTA1 (BioGRID/HPRD) [PMID 11163757, 15123239]; TAX1BP3 (HPRD) [PMID 11163757]; TP53 (BioGRID) [PMID 27626385, 32807901]; TP73 (BioGRID) [PMID 24121663]; XAF1 (IntAct/BioGRID) [PMID 32296183].